Organism: Mus musculus
Source: miEAA, GO Annotations mature

microRNAs (1):
- mmu-miR-30b-5p

microRNA set: negative regulation of dendritic spine maintenance (GO:1902951)
